# Eosinophil, Heart

Organism: Mus musculus
Source: CellMarker 2.0
Tissue: Heart
Condition: normal

Marker genes (1):
- Siglecf (sialic acid binding Ig-like lectin F): experiment (PMID 30912746)

Cell Ontology: CL:0000771
Papers: Single-cell expression profiling reveals dynamic flux of cardiac stromal, vascular and immune cells in health and injury. eLife 2019 (PMID 30912746)
